Gene set: nucleotide phosphorylation (GO:0046939)
Species: Danio rerio
Database: FishEnrichr library GO Biological Process GeneRIF
Set type: genes linked to the term through PubMed papers that mention both

Genes (10):
myd88 pomk mapk3 tbk1 ctnnb1 net1 irf6 mapk1 cftr hsp90aa1.1
